Organism: Caenorhabditis elegans
Source: WormEnrichr library GO Biological Process GeneRIF Predicted zscore
Set type: genes predicted for the term from their co-expression with genes already linked to it

Genes (200):
abts-3 acr-12 acr-2 acy-1 acy-2 acy-3 aex-3 aldo-1 apt-9 arcp-1 arrd-18 B0198.3 bam-2 blmp-1 bug-1 C06E7.2 C11E4.6 C26D10.6 C34F6.10 C50D2.2 cab-1 ccb-1 cdk-14 ceh-18 cest-19
cha-1 che-12 che-3 cla-1 clh-2 clip-1 cmk-1 cpna-5 cutl-15 daf-7 dgk-5 DH11.5 dlk-1 dnbp-1 dop-3 dop-5 dpf-1 dyc-1 dyn-1 eff-1 egl-19 egl-2 egl-30 exc-7 exp-2
F10E7.9 F15A4.5 F25E5.16 F28E10.1 F32B5.7 F54E4.3 F54G2.1 F57C7.4 fmil-1 frm-3 frm-8 gar-2 gbb-2 gcy-32 gfrl-1 glc-3 gly-12 gpr-158 gsa-1 H10E21.5 H11E01.3 ida-1 ilcr-1 inx-1 jip-1
jnk-1 jph-1 K02F2.5 K05F1.6 K09E4.4 kcc-2 kcnl-1 kcnl-3 kin-1 kin-2 kin-29 klp-4 lad-2 lec-3 lev-10 lgc-26 lgc-36 lgc-38 lgc-39 lgc-4 lgc-58 lge-1 lim-9 lron-3 lron-5
lron-6 madd-4 marc-5 mec-1 mec-10 mec-17 mec-18 mec-2 mec-7 mec-9 mfsd-6 mig-39 mpz-1 mtd-1 ndx-1 nep-11 nep-21 nhr-1 nlg-1 nlp-14 nlp-21 nlp-99 npr-16 npr-18 nrx-1
nssp-60 nssp-70 osm-10 pde-4 pgal-1 pghm-1 pitp-1 plc-1 ptb-1 ptp-1 ptp-3 qui-1 rbf-1 rgs-6 rhgf-1 rig-3 rpy-1 rrc-1 sad-1 shk-1 slo-1 slo-2 snet-1 snn-1 snt-4
soc-2 sol-1 sphr-1 sto-2 syd-1 T06G6.3 T27A10.2 T28D6.4 T28D6.5 tag-180 tax-6 tbc-16 tmc-1 tmem-132 tsp-14 twk-17 twk-43 tyra-3 ubc-17 unc-1 unc-10 unc-103 unc-104 unc-13 unc-14
unc-18 unc-2 unc-25 unc-36 unc-41 unc-43 unc-46 unc-49 unc-53 unc-58 unc-79 unc-80 unc-9 W05B5.1 W05F2.7 W05H12.1 xbx-9 Y106G6G.2 Y64G10A.7 Y73F8A.5 ZC443.4 ZC581.9 zfh-2 ZK265.7 zyx-1

Set: protein exit from endoplasmic reticulum (GO:0032527)
